# RBFOX2 HepG2

Organism: Homo sapiens
Source: ENCODE eCLIP, as collected in the RBP Gene Set Collection v1.0
Content: genes whose RNA carries reproducible eCLIP peaks of the protein in the named cell line

Bound RNAs (2346):
LINC00511, GID8, MREG, HPCAL1, SSRP1, INTS9, TAOK3, CDK18, FOXA3, RXRA, RICTOR, COA1, PLCB1, VGLL4, DLGAP1-AS2, STRIP1, MAP3K11, RHOF, COL27A1, SMOC1, RNF169, EML3, PARAIL, CNOT1, NCLN,
PLEKHG6, CCDC12, NUP188, MANBA, PSMB7, ANO8, LONP1, ADAM15, DGKD, ARFGEF2, FBXO31, CCDC51, ACTN4, TBC1D16, TTC28-AS1, CDH24, RPL27A, TOP3B, DBNDD1, GMDS, SUZ12, PHYKPL, KMT2B, ELOVL2, IGF2BP3,
GLYR1, KIAA1217, ZFP69, CBX4, SLC5A6, DNAJB1, GOLGB1, PRR5, KYNU, URB1, CXXC1, DMTN, INO80, CCDC85C, ITPR1, PASK, TM7SF3, GADD45A, ZMIZ2, NPTN, MERTK, EXT1, CRTC1, TCF20, FBXW7,
L3MBTL1, CAP2, MGAT5, R3HDM4, JRK, PEG3, MTUS1, FBRSL1, STK24, USF2, TJP1, PIP4K2B, TRAF7, GPR108, RAB35, FCSK, PHPT1, ATP13A1, PI4KAP1, GUCD1, NECAB3, ZFAND2A, CDC14B, CSNK1G2, TNS2,
METTL21A, ERBIN, C20orf204, DOCK6, TTLL4, ZFHX2-AS1, STAT6, ELOVL5, POLR3B, THRA, SLC2A14, CMIP, ADH5, CNNM1, ZNF629, PWAR5, SH3BP2, RBM12, MAPKAPK2, DDAH2, ARL6IP4, PTBP1, NAB2, HMG20B, NDUFV1,
DHCR24, ZNF69, MLLT1, OSBPL3, IQSEC1, TCEA2, ACAP3, AAMP, ASGR2, ANO6, WWP2, B3GAT3, GAA, EIF6, ETFA, ATXN1L, SCD, ACSS3, SLC12A4, RFNG, SCAPER, ITGB5, MBD6, MAGI1, CELSR3,
VTN, VPS53, NRIP1, DGAT1, ZNF605, GPC3, TMEM132A, FAM219B, QTRT1, CYTH2, GGA2, SEC14L1, MAMDC4, ZNRF1, GALNS, PRKCSH, FUS, ASGR1, CHD9, LIMK2, ASRGL1, PEPD, INCA1, CRYL1, SEMA4C,
ADAM10, THUMPD3-AS1, RHOT2, RPS15, ARHGAP12, HEXD, ZFAND3, TRIM74, FBXO21, HTT, ESRP2, TMEM245, SNTB1, MRPL21, PPP1R9A, ABLIM2, LPIN1, SNHG3, CCDC106, AKAP8, ALDH18A1, MST1, CC2D1B, CDC25B, MDM4,
RARA, LINC02870, ACADVL, RTEL1, HSPG2, CTNND1, PTPRA, PSMD3, STX16-NPEPL1, TIA1, TBC1D24, KIAA1191, FZR1, ZDHHC7, FLII, TF, TCIRG1, VEGFA, MYADM, FOXRED1, LMNB2, THAP7, TSNAX-DISC1, ARHGAP26, HSBP1L1,
SLC38A3, LSM14B, UCKL1, CAMK2G, KANSL1, SMOX, ZBTB44, MCEE, TMEM43, ATP2A1, HSD17B4, DCAF5, SMARCD2, PPFIA3, GOLGA3, ZNF511-PRAP1, ERCC2, B3GNT2, RPS3A, ATF7IP2, MACROH2A1, DAPK3, DIAPH1, FANCA, VPS13B,
SENP3-EIF4A1, LCAT, C1orf35, LINC00261, ZNF638, TEN1-CDK3, KDM4A, DLEU2, HDLBP, RNF213-AS1, UBALD2, RPRD1B, MTA1, DDX39A, MRTFB, PDCD6, WDR5, ITIH2, LPCAT4, PTPN12, RWDD2B, ZSWIM5, MIR4435-2HG, MIDEAS, C2CD2L,
DHX34, SLMAP, SPON2, LRRC75B, EIPR1, BIRC6, SRCIN1, CYB5B, EIF3B, RNF146, ENO1, NFIA, TMEM259, DNMT3A, DPP9, NDEL1, ZNF79, ZNF276, POTEI, LRRC14, PNRC1, MAPK3, CTU1, SYNGAP1, HNRNPK,
DUSP22, PPARA, TP73, GSTT4, PCYT1A, PBXIP1, ACOX3, SUPT3H, ADAM9, POU5F1, ZBTB46, ETV4, SESTD1, CPLX2, SMG9, GTPBP4, RETSAT, CADM1, MAEA, EIF3M, LINC02604, MYL6, UNC50, CDC42BPB, TRIM33,
TASP1, SETD5, ZDHHC11, LRP5L, ITFG2, PYGB, TNFRSF19, PLXNB2, CPNE1, ARAF, TMEM18, NAA10, PNPLA3, PGAM5, EIF5, ITGB2, PLEKHB2, CARS2, VWCE, CEP43, SLC6A11, FRK, ZNF516, ATG2A, ATP13A3,
CTSB, GRAMD4, MAP3K10, PEX10, PLEKHA7, TMC6, G6PD, HM13, LGR5, SLC17A9, GCLC, SBNO2, F7, NPEPL1, ASL, RPTOR, SHANK2, SYTL1, FBXL19-AS1, SP5, KDM5A, LMF2, RAF1, IDE, ECH1,
PITPNA, PRNP, RHPN2, ARHGEF25, NHSL1, HERC4, MPHOSPH6, TRAK1, COX19, MRPS2, YARS1, INTS11, PFDN1, MRPL4, ANKRD11, PUM2, UAP1, GOLGA2, KCNIP2, MIIP, ATG4B, NACC1, PIGQ, KBTBD11-OT1, MRPL35,
DHX38, PIH1D1, EML6, PKM, TRIM8, GTF2H3, PSORS1C3, GLYCTK, MDK, NF2, SLC25A22, USP34, FOXK1, EPAS1, TFPI, MAIP1, HS1BP3, STXBP2, CC2D1A, NPAS2, CASP9, MXRA7, RANBP9, UGGT1, SAMD1,
MAFG, CHERP, AFAP1, TSPYL4, NKTR, MARK2, MAGED2, PPIL2, PEDS1-UBE2V1, SPAG16, SMARCB1, RPS7, FPGS, KHNYN, NUBP1, ASB13, PTPRM, PLXNA1, ARFIP1, RNF31, ARHGEF40, SLC7A5, MBNL3, AHSA1, CATSPERE,
CCNT2, HCN3, ATXN10, CCT7, EEIG1, ZC3H7B, DUS1L, TJP2, NEK6, CDHR2, PCGF3-AS1, MAPRE1, SLC38A10, ZCCHC2, GALK2, MSH6, MAP2K2, LRCH1, SAMD4A, SRSF6, TMEM94, DCXR, HDAC7, GRK5, ANAPC2,
ARHGEF10L, ENTPD6, KANSL3, PCGF3, KYAT1, KLHDC3, SHTN1, PNKP, NEURL4, HDIP1, MYL5, RELL2, UNK, GATAD2A, ZMYND19, QSOX2, ANO9, ADRM1, CDHR3, METTL26, FOXP1, ARHGEF1, NXN, RALGAPA2, PIM3,
DLK1, F2, PPP1R37, COL18A1, CST3, INTS1, TJAP1, ZBTB4, QTGAL, GOLGA2P5, TBC1D17, ZBTB12, NSD2, FAM193B, SHC2, SH2B3, DUSP3, PEX6, SMPD4BP, TRIM41, PLD1, NGDN, MARS1, WWC2, DAB2IP,
RHEB, ROGDI, UBAP1L, RRP9, LRP5, CDIP1, ZC3H18, CPE, PKD1, TOM1, RPS3, TBKBP1, TRAF2, APEH, GPAT4, ZFHX3-AS1, CFLAR, TBL1XR1, DYNC1LI2, DCDC2, ST3GAL6, LASP1, TRIM50, BAIAP2, ABCC3,
ENPP3, HPD, LINC01089, TTC7A, WWOX, TBCD, FTO, SEC24C, ZNF362, EIF5A, KAT6B, ABCA2, WDR90, AOPEP, GRINA, SCAP, WDR45, ZIM2, GTPBP3, TMPRSS9, PDCD11, U2AF2, BRD4, ANKRD18A, FLOT1,
ABL2, TMEM150A, CCNL1, TVP23C, RHBDL1, TRIM25, ROBO1, CIRBP, SIK3, ARHGEF28, GATD1, PTPRG, ACVR1, SORBS3, CDS2, FAM91A1, ZCCHC14, CDK16, LAT, BDH1, ACAA1, MYO9A, LINC-PINT, SHPRH, RNF40,
CIMAP1B, TTYH3, MPC1, DIP2A, PTOV1, LUC7L2, TMEM214, LAMTOR4, DNM2, TBC1D4, DGCR2, FNBP1, ITPR2, RPL13A, POLE, SACM1L, FADS3, NRBP2, FLJ42393, FLNA, INO80B, CLDN15, AKT1, ANKS1A, LAMB1,
SQSTM1, DIP2B, STC2, GSPT1, ZFTRAF1, WDR6, RNPEPL1, TUBGCP6, CNOT2, ANKUB1, LPCAT1, WDR43, SNX29, HDAC4, SNHG14, REPS1, BCL9L, GPX4, PSME4, SH2D4A, ACLY, POLR3D, KIF5A, OPLAH, FCGRT,
LRP1, DAGLB, RARRES2, PIGO, DOCK1, MLXIPL, RPL27, TNRC6B, ENTR1, MAPK8IP3, SLC39A13, CD99, CABIN1, RPL10A, PRH1, TXN, VAPB, RBM10, GDPD5, CCDC88A, GPAA1, ALB, CHLSN, MED22, AGO1,
FBXO17, NR1H4, SNRPD3, HGS, LZTS3, WDR4, PLA2G6, AJUBA, SFXN5, HNRNPH1, HS3ST3B1, ARHGAP4, PCSK6, DAZAP1, LMO7, GNB1, TAFAZZIN, ARID1B, SEMA4G, PYCR3, SELENBP1, HECTD1, NME3, SCAI, RBM14,
ERGIC1, ZNF428, GYG2, SSUH2, EXOC3L4, ZNF510, ABHD12, CLSTN3, MSLN, UNKL, PCM1, LATS2, ANP32A, PRMT7, DCTN6, CYB561A3, GAS2, HNRNPU, AMD1, STX1A, ABCC1, TESC, MRGBP, ZSWIM8, MFN2,
NFE2L1, KATNB1, GDF15, DBNL, D2HGDH, INS-IGF2, TMEM74B, SAMM50, SLC29A4, ZSCAN20, TSNARE1, TIAL1, STX18-AS1, NUDC, BST2, SFPQ, DDIT4, UQCRC1, HPR, LEPROTL1, ADARB1, NKD1, DDX31, HSD17B7P2, GCN1,
SF1, USP4, BCAR1, REV3L, ABCA1, TNRC18, CTDSP2, A2M, APLP2, AP3D1, CXXC5, ASXL1, SYNJ2-IT1, SLC38A2, RAB11FIP3, PLXNB1, PHF2, GPAM, ADCY7, NCAPG2, TEN1, FAM20C, IDUA, CTTN, ZXDC,
EML4, CLCN6, MACF1, NDST1, SRSF1, ZFPM1, SNRPN, CEMIP2, NINJ2, NLGN2, CORO1C, CTDP1, TMEM240, EIF2AK4, KLF16, KAZN, GMPPA, LINC01270, ARHGAP33, PREP, ZC3H14, PPFIA1, PPP4C, FUBP3, MIR6808,
ACOX1, WFS1, TM4SF5, DNAJB6, CHD7, SH3GLB2, SLC26A11, TRPC4AP, SLC66A2, VPS28, SLC25A10, TLK1, ZNF503, TRIM71, IP6K2, SLC12A7, RCOR3, AMN, FCHSD2, POU4F1, ACTN1, DTD1, GTF3C1, SLC1A2, PYM1,
SKI, SIPA1L3, DVL3, NEAT1, TEX22, DBN1, MNMIP1, TMEM44, OTUB1, ANKRD10, PACSIN3, CERK, GMEB2, TCTA, SLC75A1, CBX2, LINC00106, TMEM181, MAP3K2, FASTK, TRIM27, HEMK1, MTCH1, GAMT, PPP4R2,
LRP4, GATA4, EXOC7, NAP1L4, MLLT6, SELENOO, AGRN, ALDH1L1, HOMER2, NSMF, AKR1C1, CLIP1, ZNF664, ARHGDIA, ARFGAP1, ID2, SLC2A4RG, MX2, MXD4, ANKRD13D, ATAD3B, CEP131, RRP7BP, BPHL, TVP23C-CDRT4,
AGPAT3, MAN2C1, SUPT5H, PRDX3, DUSP16, CAPRIN2, MKNK2, WSB2, DIDO1, EPN1, BRD1, NSMCE1, UBAC2, ZKSCAN7, FGFR3, TNFAIP3, MDN1, GSN, NINJ1, PKD1P6, ZDHHC8, GPATCH8, ARFGEF1, BLTP3A, SMG7,
DPY30, TCF25, ASAP2, CTDSPL2, PCYT2, TULP4, MRPS21, ARF5, HSF4, GGT7, KCNC3, CLSTN1, CLASP1, CTBP1, USP24, PODXL2, EPN2, CTNNBIP1, SERINC2, CD151, ATXN2L, PLCXD1, CASC19, RFFL, C19orf12,
PDXK, TKFC, SHB, TNPO2, WSB1, SLC43A2, CPSF7, VAV3, EHBP1, MMP25-AS1, CELF1, LINC01250, RASSF4, CATSPERQ, TMC8, ADGRG6, NICN1, SLC25A6, NISCH, KCTD5, RBM33, EHMT2, PARN, MVD, SPRY4,
MAGI1-IT1, RALGDS, PTCHD4, ITGA2, TRIM56, GGT1, LRRC23, RALY, MINK1, MEF2B, NUDT16L1, ATP13A3-DT, RBM14-RBM4, ZNF609, ABLIM1, MIR4713HG, ILF3, CDRT4, TNFRSF21, FN3KRP, NHERF1, CSF1, ASAP3, TEAD3, DLC1,
UBR4, TLE3, ABCF1, MAP3K7, MFSD12, ARHGAP18, PCCA, DENND1A, MSMO1, ARAP1, CYFIP1, SGK2, FN1, EPB41, SIN3B, POTEF, WDR59, PGGHG, ALDH4A1, PPP5C, DNAJB2, NFKBIA, LEMD2, TRAP1, PPTC7,
NCOA2, ZNF700, SLC27A5, ABCD1, MTR, NOP53, CLK2, SNRNP70, UBE2V1, NCKAP5L, FOXN3, XXYLT1, DNAJC5, ARRB1, PILRB, GPS1, LINC01128, EIF3A, DNAAF5, BTRC, ALDH3A2, FRAS1, LRP3, CHTF18, FLYWCH1,
TNFRSF14, PHLDB1, PIP5K1C, GNAS, CLEC16A, FGL1, SNHG17, MTA2, ENAH, FMC1-LUC7L2, ORC4, TAP2, TNKS2, XYLB, TNFRSF1A, NOC2L, MAU2, PA2G4, SMS, CACFD1, KLF15, OAZ1, ZC3H3, PFKL, PAM16,
VOPP1, FURIN, SRRM2, MED25, ZSWIM9, ELL2, PCK2, MRPS26, RTL10, TMEM37, ATXN7L1, RBM38, TRNP1, GGCX, SEC23A, UBR3, PRKD2, WDR13, SPOPL, WBP2, ZFAS1, PABPN1, AGT, ADK, YME1L1,
KLC4, CRAMP1, ARHGEF12, PTPRU, ZSCAN25, TPM2, SCART1, ZDHHC14, MFN1, KISS1R, PACSIN2, LAPTM4A, CABLES1, CDK3, RBP4, CTU2, ERI3, SUN1, MAD1L1, AHDC1, TTC3, TGFBR2, NOXA1, CDR2, PDPK1,
ITM2C, SLC35E1, SLC22A31, ZSCAN5A, ARRDC1-AS1, PPP3CA, SYNE4, SLC47A1, ERF, MZT2B, MZF1-AS1, PKD1P5, CCNY-AS1, PHLPP1, PMM2, SAT1, HPN, TMEM117, TFB1M, DDX12P, SMO, LMNA, EPS8, PRKCA, SPRY4-AS1,
ACSL3, PHKB, TIMM44, CLUH, SAFB, FARP2, COL9A3, HDAC11, NUTM2B-AS1, GFOD3P, ECHS1, APP, PSAT1, DOCK4, CCT4, BTBD19, ARHGEF2, ARFGAP3, PCED1A, ACSF3, TMUB2, MVB12B, TPCN1, BABAM2, ENO2,
LSS, HIF1A, L3MBTL4, INPP5A, GGACT, DVL1, GFUS, TM7SF2, TOP1, SCAMP4, PABPC1L, CLIP2, CTNS-AS1, ATF4, MTSS1, GRK2, EXD3, MIR210HG, NME4, SLC6A8, SERPINB6, H1-0, PKP4, NADSYN1, TCF3,
TMEM198, MCPH1, RCC2, LRPAP1, COL7A1, TRPV1, SRM, RXRB, SHANK3, SLC2A6, NUMA1, ZMYND11, SNRPA, AMT, ST20-MTHFS, STARD10, CARD9, TFG, TMEM248, SPATS2L, SLC7A2, KMT2D, ARHGAP5, MGAT4B, GCDH,
TBL1X, MICAL3, TBC1D9B, SLC19A1, OLA1, NAT14, C8orf44-SGK3, RAC1, POLR1A, PRKAR1B, MACROD1, GPT2, PTP4A3, LETM1, TAOK2, PPP1R7, STK32C, LRRC59, SNORD3B-1, SH3YL1, KDM6A, NADK, MYRF, YPEL2, MTSS2,
CLCN7, PPP6R1, HYOU1, FTX, PLXNB3, PHRF1, ALDH16A1, ANKRD52, AGAP1, IL1R1, PAH, PEG10, CCSER2, SMPD4, EVC, FAM131A, SMAD3, ARRB2, FOCAD, NUMB, IGHMBP2, SSBP4, SLC25A43, LMTK1, CHSY1,
MYO18A, TSPYL2, DLG5, WNK2, CYC1, ZNF480, SNX17, SYN3, BICRA, HGFAC, AMPD2, NDRG2, ARHGAP32, HERPUD1, FBRS, PIDD1, GSDMD, SMIM7, CYP27A1, RHPN1, RREB1, KLHL2, RCBTB1, NPR2, MTOR,
C11orf24, DAP, RIPOR1, DSP, LPP, MPHOSPH10, TRIP12, HIVEP2, RGP1, SNX8, TXNRD2, RNF123, AGAP3, FLOT2, TRAPPC9, GET4, SIRT5, TNS3, AFDN-DT, RAB10, SEC31A, ECI2, PSMD1, PIK3C2A, SETD1A,
ZMIZ1-AS1, PHF19, LRRC45, PCBP2, CARHSP1, PABIR2, CAMSAP1, TEDC1, SPPL2B, SPAG4, KNOP1, WDR70, EVA1A, EPS15L1, SPATA20, RTEL1-TNFRSF6B, PVALEF, ANKZF1, TELO2, PNPLA2, MTHFSD, AXIN2, MEMO1, SP2-AS1, SREBF1,
ENGASE, ARHGAP35, BRF1, MZT2A, RPS6KA4, BIVM-ERCC5, SLC1A5, ZNF514, ZBTB38, NAB1, EDC4, XGY2, DLGAP4, GIGYF1, SNX12, TRPM7, OTUD5, PDLIM7, MAN2A2, WBP1, ERBB3, NAV2, COLGALT1, IFNGR2, SMARCC2,
PVT1, HIP1R, MALSU1, SS18L2, PHC2-AS1, NCOR2, CAMK2D, AKT2, SLC26A6, PDIA5, PLXNC1, FAM13B, TRIM47, TRIP10, NEU4, THRB, STIP1, KDM4B, UBE2H, NACC2, EME2, CRLF1, MATCAP1, ZNF7, RTKN,
C8orf44, HRAS, COQ8A, PTPA, PYCR1, LTB4R2, TBX2, ZBTB7A, ABTB2, LDLRAD4, TECPR2, ABCF3, ORMDL1, OSGIN1, MSI2, RNF8, IMPDH1, OXA1L, NF1, VIL1, PARD6G, KIFC2, UBTF, MAP4K4, TMEM120B,
MXI1, KIFC3, PBX2, FOXP4, CENPX, BTBD2, TMEM184B, SEMA6B, TMEM59L, EPHB4, AFDN, TP53INP2, FARP1, ERCC6L2, RPL5, C1QTNF12, DISC1, CPSF1, ADD1, CBX8, GATD1-DT, SH2B1, ACTR1B, ZHX2, SLC39A4,
USP7, KMT5C, KDM4C, RPS11, TMEM184A, ADNP, EIF3G, SAP25, RIC8A, SAP30BP, TMEM141, MMD, BCL2L2, CLASRP, WNK4, SERGEF, DNAJC11, QSER1, LPIN2, CAPN15, NINL, ANXA6, LZTR1, GTPBP6, CHID1,
FGFR4, WDR45B, ABHD17A, HS6ST1, GPC6, FAAH, PPP6R2, MEGF6, DHCR7, B4GALNT4, SPIRE2, TTC39B, MARK4, CEP192, ANPEP, THOC3, LGR4, INTS6, DPF2, KSR1, CTNNB1, ZNF146, CYP2W1, PICALM, ASS1,
PROC, PLXND1, ZNF787, TSC2, TOP1MT, ETFB, UNC93B1, SERPINA3, GATC, DESI1, SLC25A39, TONSL, UVSSA, PDAP1, MXD1, NSUN2, SGSM3, NT5DC2, TMCO6, SEC31B, ABCC6, POTEE, CACNA2D4, SGSM2, PARD3,
HSD17B12, TEAD4, GAPDH, MED24, LAS1L, PLEC, NIPA1, KLC1, MPRIP, NPRL2, CSNK1D, CD46, ACOT8, PNPLA7, TUBGCP3, AP2A2, ZMIZ1, PELATON, ZMYND8, SLC38A5, TBC1D20, PRKCZ, VARS1, RANBP3, EOLA2-DT,
ZKSCAN2-DT, MAPK12, BCLAF1, EPS8L3, COG8, BORCS8-MEF2B, UPF1, SYNE3, EMILIN2, ENTPD2, MST1P2, KDELR2, AMDHD2, MTHFR, ZNF331, DAPK1, CAMTA1, RNASET2, NDRG1, TNPO1, PFN2, SLC39A14, HNF1A-AS1, MAP2K7, BAIAP2L1,
CHPF2, BMP1, KIF1C, MBOAT7, NOL4L, AP1S1, INO80B-WBP1, SRC, ACVR2B, BICD2, KLHL21, FAR2P1, ABCC10, LTBR, PDCD4-AS1, PTPN18, PLEKHA6, RAP1GAP, TACC3, PC, IST1, GAK, SYMPK, RHOC, PLEKHG3,
UBAC1, ALG1, TPD52L2, TTC6, CUL7, ANKRD36B, HIPK2, BOP1, NIPAL3, GNB1L, ACIN1, DCTN2, TDRP, PRMT2IP, CADPS2, HCG18, CARD10, SLC7A6, BAP1, MFF, GABRE, ELL, CTSD, CCDC57, SEC24A,
FAM107B, PRPF40A, KIF13B, FBXW9, ABCG5, MAP4K3, IL18BP, CLNS1A, RAC3, NAPB, DCTN5, RALGAPA1, FAM89B, RPL31, LAMA5, PPP2R2D, PAK4, KDM5C, CCDC142, SPTBN1, APRT, NELFA, RCL1, SELENOI, OSMR,
TPT1, ZBTB17, RFLNA, ACTB, NDUFA10, STK25, POFUT2, KCMF1, GCNT2, HNRNPUL1, SPRED2, BCL2L2-PABPN1, CTSL, AUH, C2orf72, DPP4, SHROOM1, HOXA3, CLN8, FGFRL1, CDK5RAP2, VAV2, ECSIT, ASPH, BCOR,
AP1G2, ATRN, CCNL2, PLIN2, SLC13A5, POLRMT, CAMSAP3, TEDC2, PLXNA3, TXLNG, ISYNA1, TBC1D22A, CTBP1-DT, RPS19, HS3ST5, RAB4A, CCND1, ATXN1, TRIM73, SLC37A4, LEO1, NDUFS8, DLEU1, GCKR, TOX3,
RASGRF2, LENG8, SLC25A36, ADISSP, IFFO2, NOP14, ERBB2, TLK2, GRB10, IRF9, BUB3, DXO, SH3TC1, MAST2, GYS1, ARVCF, SLC39A11, NPIPB14P, TCF7L2, MCRIP2, H3-3B, SLTM, BLCAP, UBE2K, MAST3,
C22orf39, DNAJC15, POLR2H, PCMTD2, STX10, GTF2IRD1, TET3, NEK8, SRSF11, ADGRL1, RPN1, EHMT1, USP36, SLC7A1, NPDC1, MAP4, GIT2, CUL4A, PIEZO1, PPP2R3B, CLCN3, MICALL2, SNORD108, DGCR8, ZNF83,
OBSL1, SMCO4, LTBP3, COPS7A, XRN2, RTN2, MBNL2, ITIH3, CHN2, ZMYM2, TOMM70, NPC1L1, CDC16, WIPI1, PDXDC2P-NPIPB14P, NR1H2, MOCOS, C20orf96, PSMA7, SLC25A25-AS1, TSPAN14, ASPSCR1, NOP56, DLGAP4-AS1, CAPN3,
STMN3, C1orf159, CYB5R3, EWSR1, PRR4, FKBP8, TBCB, OVOL2, COG4, USP35, APOB, ATP9B, ETF1, PFN1, NAA60, FAM171A1, PGPEP1, PXN, RPL34, INO80E, MYLK, MFSD2B, LAMB2, NELFB, NUDCD3,
CRELD2, TRNT1, MYD88, KRABD3, RRBP1, SERPINF2, IL6R, PRDM10, FAM120B, TAB2, FBXO44, CHD6, CLU, PKP3, AARS1, AP5Z1, ASMER1, GIPR, GRK6, QRICH2, MST1L, EIF4A1, SAMD5, SLC4A11, SYNJ2,
SDC2, SDF4, AJM1, TMEM106A, RNF32-DT, COPS9, WDR18, TRIM52-AS1, TCEA3, XPO6, STAG3L5P-PVRIG2P-PILRB, DEDD, BPIFB2, TRAM2, RPH3AL, SPOUT1, PTPRN2, SEMA3F, PAQR6, SCRIB, DAGLA, GCSH, QKI, RAPGEF5, TRIOBP,
CHRD, SRRT, CFAP20, ZDHHC3, PRMT1, LRP8, SLC2A9, WTIP, YAP1, PRRC2B, ATG9A, NAPA, HACL2, GALNT2, VAC14, RABL6, SPHK2, SMYD3, SH3BP4, DCTN1, HIBCH, PKD1P3, PSME2, PTPN4, PHF10,
TCHP, PGF, UBQLN4, NUP210, JARID2, SOX13, DENND5A, SLC67A1, MIA2, TMEM135, DDB1, MAZ, UICLM, ACSS1, FAT1, CKB, KLHDC4, IGF2R, HTRA2, ST6GALNAC6, HDAC5, VPS9D1, TXLNA, PTPRF, PTDSS2,
EPB41L1, SHMT2, ABCA7, RBFA, GK, IGSF8, MAN1A1, ZER1, PRR5-ARHGAP8, CALM3, FDXR, UQCC1, TPCN2, PHGDH, CRELD1, ABAT, USP5, HSF1, IGF2BP2, C2orf42, GUK1, TEX264, SON, C3, ARFRP1,
WDR25, PDHX, PANK4, APBB2, NRBP1, CAMTA2, FTCD, PEDS1, AKT1S1, PKN3, AKAP8L, TFEB, RCC1, GDI1, LARP1, LRMDA, MIB2, PPIA, UBR5, ARHGEF17, SEMA3B, ZNF292, FBXO41, TYK2, FOXO3,
CARS1, RNPS1, CHD1L, PTPRS, GSAP, TRMU, BRD9, PHAF1, ITPR3, EP400, ATXN7L3, NOC4L, PGS1, UTRN, DCUN1D4, MBTD1, RHBDF2, ING5, RNF207, EDA, KIAA0930, SLC16A3, HNMT, ETHE1, CPT1A,
PACS2, KIAA1671, HLA-E, PDE8A, RNF44, MARCHF7, ZC3H7A, PTPRK, DEF8, NPLOC4, GLDC, AP1G1, STAP2, SRCAP, ANP32B, SLC13A3, RBM6, SNURF, RANBP1, WWTR1, ATN1, RHBG, ARHGEF11, TAF4, ADAP1,
CIAO3, C8orf82, MIER2, MPZL1, NOTUM, PABPC1, TSPAN4, PBRM1, FBXL19, SEMA7A, ACBD6, CTDSPL, TTC21B, CD7, SPIRE1, KCNQ1OT1, ARID3A, ANKRD16, KPNB1, TPGS1, TEAD2, IZUMO4, OCIAD1, MIR210, SORBS1,
EEF2, SREBF2, HNRNPA1, RAN, WASH2P, PTTG1IP, TMEM276, SRP14-DT, MIRLET7A1HG, BCAR3, ZNF598, SLC25A51, TCOF1, KLHL17, TMEM63B, DMKN, PCGF2, RPP40, PLCG1, TMEM86B, CEP72, MCM3AP, LRRFIP1, WDR97, NCR3LG1,
UNC13D, RRP7A, AIFM3, RAB11FIP4, MAGI2, SCARB1, CFD, SCN1B, TBC1D8, SOCS7, PCBP4, RAB17, BCS1L, RABGAP1, MYBL2, TRMT11, EFNA2, USP13, PHC2, TSC22D4, PCOLCE, RNF126, SCNN1A, POLD1, VSNL1,
NDUFB1, SLCO4A1, DIP2C, FHIT, B4GALT7, BNIP3, NCOA6, MDM2, BCR, ABT1, POMK, THEM6, AGPAT5, LLGL2, REX1BD, GRB7, PNPLA6, BBC3, PPP1R16A, DOT1L, GRIPAP1, MYO9B, PIEZO2, SPAG9, SOX5,
ZNF512B, ENOSF1, SEPTIN6, UPK3BL3P, ELMOD3, HK2, EPS8L2, EEFSEC, FAAP100, SPG7, EIF4G1, DMPK, CUX1, NDST2, SLC30A7, CYBA, GPI, RGS12, ALOX12P2, CNOT3, ANKMY1, CRACR2B, RCN3, SMAD7, SCAF4,
FLNB, RNPEP, AACS, ICAM1, WDR20, OGFR, NR2F1, SH3PXD2A, IGF1R, HYCC2, MGST1, PIK3R2, ZNF148, MAT1A, MIR670HG, ADGRD1, CLMN, SEPTIN9, ZFHX3, ZNF511, ASMTL-AS1, SLC2A1, FEZ2, MICALL1, DOCK5,
RUSC1, ARHGAP17, NR2F6, MBNL1, HLF, FOXK2, CCNY, NR5A1, BRSK2, SNAP47, ZNRF3, PTK7, LRCH4, GIPC2, RBCK1, BMP4, MROH1, PDCD6-AHRR, FKBP1B, TOMM20, KIF1B, CDC42EP1, RPL8, SND1, RBFOX2,
DSCR9, EMBP1, YPEL3, ZNF768, DDA1, BRAT1, ANKRD17, TPP1, CEP170B, RPS15A, SEC16A, PCNX3, SACK1H, NFIC, SORL1, FGFR1, TENT4A, ATP11A, KIF13A, TSPEAR-AS1, TMEM177, HNRNPA3, DDIT3, DLG4, MED16,
VAMP2, PFKP, HGD, TKT, SPPL3, NECTIN2, TCF12, FMNL2, FOXO1, EPB41L2, MCF2L, PISD, NPIPA1, DEPDC5, ATG16L1, EIF2AK2, RAI1, KDELR1, FOXP4-AS1, OGT, EIF3E, ZNF281, SLC9D1, TXNDC11, TAF1C,
ACVR1B, MTHFS, ZFP41, PHF1, TMEM91, CPAP, UXS1, STRN3, XAB2, SBF1, MGME1, ULK1, NMT1, CFAP410, NEDD4L, SCAF1, ADI1, DMAC2, FKBP2, HIRA, ANGEL1, GATA2-AS1, SLC22A1, KIAA0753, B4GALT5,
MGRN1, TRAPPC6B, SMC1A, FKBP10, CREBBP, UCK2, CARM1, MGST2, STAU1, NFATC3, SUN2, PTK2, FNDC3B, HAGH, MPP7, LUZP1, SLC39A9, MAPK13, RERE, TMEM165, DGAT2, MIDN, LYZ, PNPO, NOP2,
CIC, ZNRD2, ZNF160, ZNF740, IGF2, PPFIBP1, WDR27, SNAI3-AS1, YLPM1, ST3GAL2, ACSL4, C19orf48P, POLR2J4, ACTG1, FASN, AP1M1, SLC2A8, LINC03009, SFI1, IARS1, ACAD9, TMEM276-ZFTRAF1, PSMG4, SARDH, ZGPAT,
SDC1, RNF43, TEAD1, NFAT5, AHCYL2, LIMD1, MTCL2, UBE2J2, AGFG2, FSCN3, GSE1, CCDC183, GOLGA4, TRIO, SNX5, GDAP2, BANP, RPS4Y1, NAALADL1, LMNTD2, DHRS3, HDAC10, PFKFB4, TRAPPC14, EEPD1,
TCERG1, SLC35H1, SURF4, CHFR, TTC31, GREB1, PRKDC, BIVM, ATP1A1, COPS7B, INSR, DELE1, RGL2, HERC2, TGFBR3, FAM53B, WDR77, TTC28, IDH1, PDE4D, SLC22A23, CTIF, SLC26A1, TRAPPC5, STX18,
TUBB2A, MTMR4, INPP5E, RBM5, ARHGEF16, ACSF2, SNX27, ANKRD36, TTC38, STK39, RYK, CAMKK2, POLR3E, HES6, PKD1P6-NPIPP1, PACS1, SS18L1, ENDOV, SNHG12, SLC38A4-AS1, AKR1B10
